Organism: Sus scrofa
Source: Gene Ontology annotations
Aspect: molecular function
Evidence codes: IBA biological aspect of ancestor; IEA electronic annotation

Genes annotated directly (1):
- MTHFS (methenyltetrahydrofolate synthetase): enables, IEA; IBA

GO term: 5-formyltetrahydrofolate cyclo-ligase activity
Catalysis of the reaction: 5-formyltetrahydrofolate + ATP = 5,10-methenyltetrahydrofolate + ADP + H+ + phosphate.
Identifier: GO:0030272
Parent terms: is a cyclo-ligase activity
